Organism: Homo sapiens
Source: Enrichr library ARCHS4 Cell-lines
Set type: genes most highly and specifically expressed in a cell line or tissue across uniformly processed public RNA-seq samples
Resource: http://amp.pharm.mssm.edu/archs4

Genes (2395):
OR51B6, RPL9, PSMA1, SLCO6A1, TASP1, MALT1, TMSB15A, CCND1, PEAR1, DSP, SNCG, OR51I1, RRM2, CTSV, ZC3H13, SEZ6, SDR42E1, MYO15A, NUDCD1, TECRL, GDPGP1, IL20RA, RPSAP12, CSRP2, LZTS1,
HECW1, GPR173, MKX, UBB, LIF, CLMN, SREK1IP1, IGKV1OR-2, MAGEB2, NPM1P40, B3GNT3, PAX2, GJB3, ENPP7P11, DOC2B, FABP5, TPRG1, CR2, BMP8B, NKX6-1, ELK3, GRAMD2A, IRF6, NOP10, CCDC122,
CNTNAP3P2, TNIK, MAP2, FCN3, PSMA3, TMPRSS7, ULK4P1, DDX47, MDH1, IFT38, COPS5, TBX18, ARHGAP18, PAK1IP1, UTP4, SEPTIN10, OVOL1, MTPAP, MRPS31, RPL36AL, MRPL18, RSPO4, TNFRSF10A, TMC1, ARHGAP15,
ACSM4, LYRM1, CEP70, TXNL1, TCAM1P, RUNX3, HNF1B, SCG2, KCNK9, PARK7, SFN, DCP1A, MRPL39, M1AP, RNF141, RGS16, PRR34, SLC16A7, FAT1, RAET1E, EEF1B2P3, VPS36, RMI1, STK33, RPL7P23,
IQCF3, CFL1P4, VPS29, PHLDA2, ZNF146, MCOLN2, TTC19, SEPTIN4, FAR1, OR10H1, PDCD10, TOB1, OR4A14P, NT5DC1, DKK1, RPL38P4, GSTP1, FOXF1, HMGB1P20, SPC25, MST1R, ADAMTS16, ABCE1, TPRKB, SLC17A9,
XTBD1, TXNP4, SRBD1, THEM7P, CKB, GMPR, GHRHR, IMMP1L, RPF1, RAB21, ARL3, BMS1P12, ZNF807P, RPL21P134, PRIM1, SLC22A16, GCSH, PLPBP, NPW, NUDT15, FRAS1, LHX2, KDELR3, GPAT2, PSMC1P1,
PRPS2, CXADR, TRBV29OR9-2, TMC5, NBPF19, TMEM67, ARMC1, PTER, KRT23, VN2R10P, DGKG, RPP14, S100A3, DARS1, MLXIPL, TINAGL1, FGFBP1, ITGAX, LCOR, SACK1B, CNTNAP3B, TBC1D32, KCNV1, FOXC1, BBX,
CACUL1, KRT41P, MYZAP, RSPH3, CA2, PWWP3B, AADACP1, HOXD8, ZNF644, LRRK1, CCDC171, TMEM132B, SLCO4A1, MT1P3, PRSS3, RHOA, NT5E, FES, GOLGA6L1, ZNF483, MAGEB3, GULP1, KRTAP3-1, SYNCRIP, DMKN,
HSBP1, MTERF3, ATP5MK, MUCL3, RCHY1, AP1AR, MTND4LP14, BLOC1S2P1, TEX36, CDCA2, HSP90AA1, ZSWIM7, SPRY4, GTF2H2C_2, CPT1C, NPM1, NAA25, AADACL2, RGS2, SFT2D1, CENPF, MTNR1A, IDH3A, COX6C, TMEM87A,
ATP5PB, NMU, GPC4, FAM110C, ABHD10, KCNQ2, MTBP, NLRP11, SPINT4, CMTM7, RIOX2, COL4A4, CYFIP2, MACROH2A2, GAPDHP22, ZNF518A, PRDX2P4, LMOD3, PPIAL4C, DYNLL1P4, LSM6, GJB4, SLC68A1, TSC22D1, PYGL,
MAGOHB, VMP1, GJA3, HSPA8P1, PLEK2, RNFT2, PRSS22, RNF217, USP3, NOP16, SMARCE1, API5, PSMD12, NPM1P34, TOP1, MT1JP, NUP54, ELF3, PHLDB2, INPP4B, MYO6, BMS1, ADAM32, RPL15P3, NAA35,
ADNP2, HSD17B13, GNL3, EXOSC7, SNX7, TRIOBP, PCNPP3, WTAP, MRPS18B, NPM1P27, ZCWPW2, RPL21P28, CD163, AFG2A, SLC25A26, SREK1, EVA1C, IRS1, HS6ST2, CDC123, FHIT, CNBP, MDH1B, TOR1AIP2, MED12L,
CLCN1, DLGAP5, PPP3CA, TACR3, IMPDH2, FBN3, FBXO36, EFCC1, RPS3AP35, PSMA2, CSPP1, OR51M1, REST, UBE2N, EIF4E1B, MYL12B, ACOXL, ST14, RXYLT1, RAB3B, KLRC1, MARVELD2, CHORDC1, TLX3, SYNE4,
RMDN1, NR4A2, TMEM64, SCUBE1, CTR9, ME1, NPHS2, TIAL1, POP1, ADAM19, GXYLT1P4, TSLIG1, PDP1, MAPK1IP1L, DSG2, POMP, NEK5, DRD1, GRHL2, CHUK, HMGB1P44, IRAK1BP1, TNFSF18, PADI3, MYO5BP2,
CD40, NPM1P28, ERLIN1, GPM6A, B3GNT7, ALG1L5P, CYCSP1, GMFB, CFAP77, DHX33, SHISA8, COX16, MICOS10P4, SAAL1, CMC2, RPS15AP9, DNAI3, PLK2, EEF1A1P6, MMS22L, SHTN1, ERI1, MFAP1, AHI1, SUN3,
OCIAD2, MRPS28, JPH1, SH3RF2, PABPC1, NUTM1, EIF4E, HDAC2, OR51AB1P, ETV5, TMEM200A, GNG10, EMC4, TBL1XR1, TXNRD1, SNRPG, IL18, CXCL16, CAPG, MRPS23, HNRNPA1P3, MYOF, MUC3A, HSPE1P6, ORC3,
RAP1GDS1, GTF2F2, GNG7, TNFRSF10D, PCNP, OR2A42, MED6, ANKRD10, FZD3, KCNK6, ANKRD40, GPD2, PDCD11, SNX18P9, NGDN, SEC14L4, MSX1, PRRG4, GSTT2, ANKRD6, SLC45A1, RAB18, KRT15, ATP6V1C1, MS4A15,
KITLG, ITGA2, CCDC63, LRRIQ1, ITPRID2, SELENOF, NPM1P33, CDS1, PDGFA, PPP1R14C, CBR4, CDH3, CTTNBP2, WDR89, PTMAP8, NAA50, LETM2, FOSB, TMEM200B, MYEOV, EIF5B, POLR1F, MCMDC2, TNRC6C, DUOX1,
GLIPR1L1, CIBAR1, WDR43, KRT31, OSBPL8, JCAD, WIPF3, NDUFB6, RAB37, PFDN2, FAM124A, LEMD1, DEPDC1, MTCO2P12, SF3B1, MT1DP, CDX2, LECT2, AGPAT5, WDR36, KRT222, ARC, MPHOSPH6, SLC44A3-AS1, RPL34P27,
UTS2, NSRP1, MAGEA2, GJC1, KHSRPP1, CNTNAP3P5, ACOX2, CNTN1, CORIN, PSMD14, UNC93B6, TBC1D8, DRG1, ODAD2, RPL26P30, FAM169A, TOX4P1, NPAP1, NAE1, PBDC1, EML6, KIF18A, KRT35, ADAP2, PITX2,
VPS4B, KLK8, C1D, TGDS, CALHM2, FGF9, KCTD14, SRGAP1, SLCO1B7, ENPP5, CPVL, KCNK1, SPATA6L, ECEL1P1, SEC23IP, OR9N1P, SLIRP, PMAIP1, ARHGEF19, FUT2, GPR161, TAFA3, EPS8, CCNH, TTI2,
HMGB1, OR51B3P, VTA1, SRSF3, CCDC160, PGAP4, PTMAP5, NUSAP1, KLF14, ERVMER34-1, FBXO15, UBE2K, TPD52L1, DHRS7, LSM12, CHURC1-FNTB, RRN3, MAGEB17, DPY19L1, IFI30, KRT18P41, GCM2, PCGF6, SCRN1, DZANK1,
HAUS6P3, CYCS, LYPD5, SLCO1B3, COMMD3-BMI1, MYT1, H2AZ1, ERO1A, BCAS4, SERPINB5, DCLRE1C, AP3S1, GABRG2, SH3TC2, MAT2B, GJB5, DCDC1, HLTF, MT1E, ALG5, CAPZA1, ALPK1, WDR3, PSMD11, UBE4A,
LHFPL7, LIPH, CCDC150, RDX, ANXA10, APOBEC3H, HMGXB4, CCNP, CFAP69, NGFR, RPS3AP30, UBE2V2, GRSF1, NOP56P3, SYT13, PTPN2, SUMO2, RPL30, RAD51B, COL13A1, TBC1D30, ESD, PPL, KLRC3, PRR23D1,
PARP2, NME5, ZNG1A, SRSF6, XPNPEP1, HLA-DRA, NPNT, RPA2, SLC71A3P, CLEC17A, VPS35, DRAXIN, SNRPE, TEX30, WNT16, MSLN, IRX4, SCGB3A2, OCLN, FRMD5, MT-CO3, PCDHAC2, CCDC42, CCNB3P1, ACTG1P11,
ESPNP, INSR, LAMC3, SLC12A8, SLC29A4, HOXB6, CHMP2B, DMRT1, RGL3, BTLA, PRR23D2, TPI1P1, SEPTIN7, MBNL1, FBXO6, ZNF557, ZNF292, ZIC5, RABL3, SLC38A2, ACTR6, ZP3RP, INTS2, FUT1, REXO1L1P,
SMARCA5, SMS, MTCO3P43, RARS1, TRIM15, NLRP4, ITGB4, NOS3, TEX9, DRC9, EEF1B2, ECHDC1, ABLIM1, DSCC1, LMX1B, CNN3, TCP1, RPS6KA5, TMA16, PBK, UPK1A, ARMC3, SAP18, KCNRG, GLOD4,
PKP2, MED13L, SPINT1, CD300C, CIP2A, IFITM3, TYW3, PPP2R2C, CALM2, BAG4, ARHGAP12, TAF1A, CRYBA1, CNTNAP3, HLA-DQB1, VRK1, CPSF1P1, RASGEF1A, EIF1AD, CDCP1, GPR20, SEPTIN3, MCIDAS, OR2A3P, TRIAP1,
PDE12, CALD1, PARP4P1, KRT19P1, MISP, ONECUT3, ARAP2, RFC5, SFR1, ZDHHC15, ADGRE2, EEF1A1P5, ITGA6, NEIL2, ELFN2, E2F2, TTPA, H2AC14, MED31, IFNL3P1, COQ10B, EPHA2, THAP12P9, PRPF40A, ANKLE1,
RAD54B, ADGRG6, PDE9A, S100A4, KLF10, CYB5B, PSPH, SCOC, TMEM61, HMGB3, FHL2, DCTN6, BTN1A1, SLC1A3, SNRNP40, POTEJ, HBE1, BIK, SIX3, NHLRC2, MYH15, CIBAR1P1, ATP5MC1, RSPH14, NIF3L1,
XRCC6, RPL7AP23, PFKM, MOSPD1, ST13P19, PTGR1, HSPE1, EPCAM, ETHE1, CNTNAP5, UGT1A7, IARS1, DDX3P3, NDUFB3, RBX1, SLCO1B1, TBC1D19, TCF7L1, KRT36, VDAC2, PCSK9, MRPS22, SLC27A6, GOLT1A, ADORA2B,
DSC2, NME7, CSTA, ZNF462, CEP55, CSMD2, DBF4, TOX2, RUNDC3B, MT-CO2, WFDC3, MKI67, HTN1, STARD3NL, GSTO2, AMZ2P2, DPY19L4, ARHGAP26, HLA-DRB3, HBG2, ARHGEF4, DYNLT3, C1QTNF8, SLC35F3, CYB5R2,
FAM204A, PSORS1C2, RAMP1, ID1, NUP58, TPTE2P6, OCIAD1, DNMBP, TBC1D3P7, STK39, MRPL45, MGST1, BMP4, RPL9P3, SUCNR1, PITPNB, G3BP1, CPO, CIAO2A, ANTXR1, STEAP2, MTND4P26, IPMKP1, RAD51C, MTND1P3,
MCOLN3, OBI1, CSNK2A3, PRPF4, MYL2, UHMK1, CRACR2A, SSX2IP, ALCAM, LAD1, PRR23A, WWTR1, SAMD13, MTND1P23, CHD5, EPHA10, ALG1L7P, CDC25B, GNGT1, POLR2B, CAMTA1, RPL34, TIAM1, ZNF469, PROM1,
NUP107, HMGB1P11, CNOT7, TTK, FAM161A, PPP1R9A, MT1B, ATP5PBP5, MACC1, RPP30, GLRX, RPL7P44, BTG3, PON3, PET100, FXYD4, SPINT2, OR51B8P, ENDOD1, DPCD, RANP6, GLDN, BRI3BP, RGS10, TATDN1,
TRIM59, C13orf42, KNSTRN, AREG, MAS1, CCNC, SAMD3, PROCR, GLG1, MEIOSIN, ZDHHC6, TK1, TUBB8P1, ODC1, CTAGE8, DPYSL3, METTL2A, IFIT5, RPL21, SLFN5, SCN5A, SS18L2, LRRC42, PLCXD2, PALM2AKAP2,
HDDC2, TMA7, XRCC4, EIF3M, LGALS3BP, CCDC59, VCAN, KRT17P4, NAA20, CDKN3, NUP50, PNPO, DCAF13, ARHGAP8, CDC42SE2, PLPPR4, OR5BA1P, RPSAP44, H4C3, PSIP1, MSL3B, LSM3, ULBP1, DNAJA1, AP1M2,
GXYLT1P3, IMPA1P1, PPP1R1C, RPL23AP55, HSPE1P7, ANKRD36C, TOM1L1, TMEM92, ZMPSTE24, H1-0, WNT7A, S100A2, GTF2H2B, ASPH, PSMB3, BRIX1, SDCBP, CFAP263, MORN5, CD164L2, TNFSF9, AASDHPPT, HSD17B11, HSPH1, BCCIP,
NOP58, NUDT5, NLRP5, QTRT2, VSNL1, NPM1P8, FCRL5, PSMA2P2, CTBP2P4, DPPA3, SGSM1, AGAP7P, ECT2L, RBM17P2, AACSP1, HMGB1P39, SMTNL2, RPL21P75, FAAHP1, SGPL1, RPL5P21, CDA, PPFIBP1, BCL10, KRR1,
ARHGEF34P, ENOX1, ABCC2, G2E3, ITGB3BP, ATXN3, CRYZL1, OTUD6B, HES2, LYPD6B, PCSK5, MET, RPS3AP26, COL4A3, QSER1, DPH6, METTL15, CTBP2, GUCY1B2, GPR15, KLLN, ADAM21P1, CC2D2A, NOD2, PTH2,
PTPRB, RNMT, LDHAP4, TIPIN, HPF1, GNAI2P1, ODF2L, PAK6, PDS5A, SLC4A3, KLK5, TRPV3, AXL, METTL14, DDX46, KRTAP4-9, MDFI, GREB1L, CCDC187, FAUP1, ABHD12B, CACYBP, CUTC, GBX1, ITGAE,
KLK10, UBE2H, KLK7, EDRF1, ARHGEF5, TXN, ARID2, LAT2, LANCL3, TAF1B, KRTAP2-2, CEP95, DDX10P2, DCBLD2, RHBDL3, SMNDC1, P2RY12, FAM24A, SUGT1, FAM3C, GJB2, CENPN, RPF2, SLC35B1, PRELID2,
ACYP1, SERTAD2, HIF1AN, MRPL1, FERMT1, RPL7, FBXO2, LUZP6, FAM76A, MAPT, ADGRA3, CHEK1, AKR1A1, CCDC180, RAET1L, ROPN1B, UNC5A, RBMS2, ZBTB8A, ZNF648, MYCBP2, SYT7, CEACAMP1, CDC42EP3, PRELID3B,
HSH2D, EHF, MRPL58, RPS3AP5, OR51K1P, TC2N, RAET1K, SULT1C2, CPOX, DNAJA4, PATJ, ILF2, COMMD6, SYNJ2BP, DDX6, HTATIP2, ACCSL, GEM, PPIE, GEMIN2, GABRP, HOXA7, ZBED2, BUB1B-PAK6, HNRNPA3P14,
TMEM170A, RPL7P9, SMIM30, MARK3P1, THAP6, KLF2, POLB, CEP20, METTL27, ARHGAP10, PCDH7, TRIML2, ALDH1A3, ADAMTS14, CETN3, KRTAP2-1, TLR10, CDK1, FLT3, CATSPERQ, DNAJB14, SLC10A4, PTPRE, NUDT16L2P, PARD6B,
LSR, NALF2, PAPSS1, OSTC, DST, IER3IP1, CMTM8, ST6GALNAC5, METAP1, RP1L1, SMIM20, NXN, ANKRD18A, SPATA17, MALL, GTPBP4, TUNAR, ILDR2, MAPK13, BTF3L4P4, ADGRF1, FGFR2, CCT2, DTWD1, HMGB1P1,
ZNF114, BDNF, MSI1, NTSR1, ENPEP, LDHA, EPHA1, CCNT1, EIF3L, PIGF, ENPP7P1, TMEM35B, CSAG3, HMSD, MTCO3P12, LGI3, RNF43, CAMK2D, DOC2A, DGUOK, MED4, TRPM2, SYT1, RPL34P18, IRF5,
PSD3, SPOPL, KLRC4, ARL14EPL, TRMT10C, NDUFB9, HOXA9, DEPDC1B, CEP78, MAOB, DCUN1D1, TGFA, DNASE2B, CYP4F22, LAMA2, CWC22, IL1RAPL1, CAV1, ZNG1B, YTHDF2P1, ATP8B3, SETD7, GALNT5, DNAJC15, LGALS1,
ACR, CNOT9, DNAJC5G, PTMA, CPNE8, OR51J1, MRPL44, ZNF333, GCNT1P1, NSA2, ATP2C2, PRKAR1A, CCDC110, ETV1, CGB2, ZNF280B, GYS2, CHRNB4, ZC2HC1A, ZNF714, THG1L, TPTE2P1, RESF1, HPSE, RAB25,
HCN4, SRI, PCDHB1, PSMA4, COX5BP1, SP100, PLPP2, SLF2, NECTIN3, SRPX, RGS6, CCNB3, DLD, CRABP2, MTRNR2L13, APOBEC3F, FABP5P7, TAS2R9, LLPH, PLIN3, ST13P12, ITPRIPL2, LRIT3, DSE, PIK3R5,
MAGEA2B, HSP90AA2P, KRTAP4-7, ERGIC2, CCSER1, SLC35A1, RPE65, MMADHC, YY1P1, ZMYM1, CLDN2, ELOVL7, ELOC, PSMD5, NR1D2, ENHO, TMEM125, F2RL1, NDUFS5P1, CCDC3, MFAP2, HOXB7, SOX30, HSPA12A, TPI1,
KCNQ1, PARM1, SAMD12, PLA2G7, BICDL2, HSPE1P2, KCNE4, STRC, PTGR2, HOXB5, RINL, FER, PAK1, CD109, CFAP46, GNAI3, P4HTM, ST3GAL6, SAT1, DUSP5, EFNB2, ANXA1, EIF2S1, IFT74, IRAG1,
NACA3P, C2CD4C, HEYL, RGPD6, SLC15A1, NUDT2, HMGB1P5, PLIN5, USP45, PERP, CDH1, CPNE7, TLK1, TNS4, IDE, CADPS2, SRMS, CPA4, UBE2T, IGKV1OR9-2, CTAGE15, VTI1A, NEK2, DUSP2, MRPL13,
ENPP4, LAMC2, ADAM9, SLC16A14, TERF1, RBMXL2, BROX, PLAAT3, OR52D1, RFC4, TMSB10, MRPS17, GALNT18, PRDX1, RPL22L1, ABCG4, CACNA1A, TMEM14A, FBXO27, HTR7, H3-5, ST6GALNAC2, SPCS1, ZBTB8B, NPM1P46,
CHRNA7, VSIG10, SLC39A4, MRPL50, IQCF1, KRT43P, MMP20, RPSAP74, RHBG, PM20D2, SHOC2, RASSF6, TIGIT, PMP22, CSNK1A1, MT1X, DNAAF11, MRPS33, ATP12A, SH3RF1, RPL7P6, PLA2G4A, WDR64, HHLA1, SOX4,
LSM5, ABHD11, RTKN2, EMP1, ATP10B, RANBP17, PSMB1, NDUFV2P1, PHLDA1, GAPDHP55, ZNF861P, TRIB1, NPHP1, YWHAZP3, GRAMD1C, NOP56P1, CYTH4, JKAMP, PCNX2, ADAM5, SPRYD7, MARVELD3, ZNF7, GDF15, CD46P1,
SELENOK, CA13, PSORS1C1, TRIM7, SLC26A7, ATG12, SEL1L3, FAM78B, CCDC144A, SORD, METTL5, EMC2, NUP37, PTPN13, TEX13B, SERPINE2, NDUFB8, YTHDF2, KLF4, CLIP4, CAPN12, KRTCAP3, MRPS10, LRP2BP, ZNF165,
MT-ND2, KRTAP4-12, MYO5B, KDF1, TMC4, TRIM38, ATP6AP1L, EEF1A1P14, EIF3E, GUCY2GP, PA2G4P4, GAL, CKS2, CRYM, PPM1N, PYCR1, CAMK4, METTL8, VN1R5, CFAP43, PTPN3, GRM3, ACOT9, RBPJ, DUSP6,
KLRC4-KLRK1, ZNF766, MTHFD2P1, STIL, MED21, GJD2, ZNF19, TRPC5OS, PSMD1, NOLC1, GPR155, TNFRSF18, SPATS2, SHC4, TECRP2, CISD2, NDUFS4, POLR2H, MCTP2, MRPL42, POFUT3, PKD1L2, SLTM, PCLO, SYNE2,
PSMG2, GCA, ACTBP2, RPL3P2, HTR1B, TMEM151A, SERPINB9, DOCK1, OR51B2, LDHB, MTX3, PALD1, DHDH, PHB1P21, MRRF, KHDC1L, RAN, CEP152, MTRNR2L7, SCNN1A, EMG1, CPE, MAL2, KSR2, DPYSL5,
TMX1, OLA1, SMAGP, B3GALNT1, KBTBD3, BFSP1, EIF3KP1, GGNBP1, ZBED1P1, WFDC10A, RO60, IFT22, CCNB1, SOD1, ABRACL, FAM25A, RAD21, ANKRD62, TSPAN19, TOMM5, PCDHAC1, HOOK1, GAREM1, ECT2, PCBD1,
RBP7, SHQ1, AKR1B1P1, SYPL1, ORC5, MCM10, KRTAP2-3, SKA3, CBX1, SLC6A17, ARL6IP1, NR2F1, HTRA4, RGPD4, EFR3A, UBE2B, TFB1M, TUBB4A, PDX1, POLR3G, GRM4, ENTR1P1, ANO1, DDIT4L, GEMIN6,
HOXA10, AADAT, HSP90AB2P, FOSL1, ACOT7, KLRK1, TAF2, TFCP2L1, USH1C, OR2A9P, PALLD, EEF1A1P11, TRMT11, PRR14L, SLX4IP, DIO3, FGF8, PRKX, AZIN1, RPL7P1, ELOVL6, ZNF264, LTV1, RBFA, GFY,
SMPDL3B, STPG2, CRLF3, TNRC6B, LPAR3, TAF12, B3GNT5, RNF182, MAN1A1, ANKMY2, PARP4, SH2D3A, GNG12, PSMB6, OR2A20P, PABIR2, TJP1, GRID2IP, GPBP1, MYL12AP1, KRTAP2-4, TSTD1, PCDHGA10, MT2P1, HERC5,
CYCSP25, EHD2, GTPBP10, RFPL2, RPS3AP25, OR2A7, PSAT1, ORC4, WDHD1, MSLNL, MTND3P10, NPM1P38, ASB18, CAV2, ARHGAP40, FYTTD1, UMPS, KATNBL1, SNRPD2, RIDA, CYP2S1, BTBD17, PPIL4, NUDT21, PRSS12,
TMEM212, RABEPK, TOMM22, GPN3, SH2D4A, KLRD1, SAV1, XPNPEP3, BZW2, KCNK13, GLYAT, RAC2, CERS6, SLC16A5, ATP5PD, RBBP8, SPOCK3, CSAG2, TNFRSF6B, HINT1P2, ILDR1, L3MBTL3, KLHL8, AMZ2, WFDC10B,
RRP15, LIN7C, SP140L, ERH, MYOM3, TWF1P1, CALHM3, B3GALT5, RPL7P39, KLRC2, MTND3P2, CLLU1, TRIM60, DUSP4, TES, LTA4H, HAS3, LASP1NB, SUMO1, BEX2, GARIN5A, CDH22, SLC22A31, DDX10, RNF125,
EZR, ALOX12P2, ARID4A, SMURF2, BPTF, KRASP1, KIF5C, PSPHP1, AK4, MTHFD2, FAM180A, MGME1, LRBA, ACOT11, TSPAN18, MPZL2, ZBTB10, IL17RD, TERF2, MLPH, TMEM221, FAM149A, SNRPD1, SOCS6, MTND5P16,
INTU, MTDH, PDGFRL, SMIM15, CCDC191, INIP, OTC, NPM1P32, PXYLP1, CYB5R4, FCRL6, TIMM21, NOVA2, TRIM80P, NEBL, PCLAF, GPRC5A, TCF7L2, SNU13, PRF1, ADRA2B, EIF3A, SPINK2, GPR87, IPO7P2,
GAN, RIOK1, ADIRF, HELB, PRRX2, HELLS, GABRD, COQ5, HAUS1, HSPE1P5, RAB17, CHST15, CPNE3, DSG4, MAGEA3, LRRC37A14P, DENND5B, RASSF2, CTAGE4, NKX2-8, TGIF1, STK3, SERPINB1, SDR16C5, ARHGEF35,
ZFP36L1, HSP90AA4P, ACAT1, CYP24A1, ANLN, XRN2, LACTB2, SMAD2, GSTM5P1, MYL12BP3, HTR1D, SMU1, STMN1, KANK3, CBFB, RPAIN, TRIM72, SDAD1, TRAPPC3L, DNAI1, EPB41L4A, SGK3, HSP90AB6P, FBXO16, FABP6,
ABCA9, NT5DC3, ZNF704, DDX43P1, KLF5, VRK2, THUMPD3, TAC4, ANGPT2, NAV3, MEST, TVP23B, CDH15, PTMAP2, MBNL2, KIF23, LHX5, PTK2, HNRNPA3P16, ZNF827, SLC43A3, PLAGL1, IMPACT, ZNF770, NUP35,
FAM162A, CCNG2P1, MPP7, GTSF1, GALNT14, FAM171B, TMEM216, BCLAF1, CSNK2A1, FRG1CP, LHFPL5, SYN2, ADM, UBLCP1, SSTR5, SFXN4, MTATP6P26, ZNG1F, UTP23, NCAPG, TNFSF12-TNFSF13, KLC3, ARFIP1, DGKA, PTPRG,
CNN2P1, TTLL7, COMMD8, MTUS1, PDZD7, GPR83, GSTA10P, AADAC, IFITM9P, SLC5A4, RIBC2, KLK6, PPP1CB, SLC2A4, FAM91A1, SORL1, WDR12, CDK7, KCNH3, GTF2H2, UQCRB, ZNF215, CLEC5A, VBP1, NPM1P6,
DENND2D, CALB1, PTRH2, TEX10, ASNS, MTND5P13, ERICH5, SIM2, S100A10, CDC40, ZNF354A, BBIP1, LAPTM4B, TMEM40, BUD31P2, CDC42BPA, RNGTT, PLP2, DENND2C, HOXA13, OR2A13P, RTBDN, FZD6, SGO2, DNAAF3,
CYS1, KIR3DX1, RPSAP26, DLEU1, OR51B4, TCF23, RPL7P32, CLDN7, CYP4F11, PIP4K2A, ENY2, HMGB3P17, S100A5, WNT3A, SMN1, RWDD2B, GALNT12, FHAD1, TPD52, CD44, CALB2, RASAL1, PDE4B, ZFP36, VEZF1,
SUPT16H, CHMP5, STYK1, BTC, SBK1, ELMOD1, NXNL2, POU5F2, KLHL23, PPA2, FEZF1, CCDC25, PLEKHA1, SPOP, CACNA1B, LARGE2, COX15, C1QL3, BUB3, USP46, WWC1, GSDMD, ITPRIPL1, KCTD9, TNFRSF9,
OR51B5, GDA, GDAP1, SELL, EPHB2, PDZD8, MSH4, VPS25P1, MT-CYB, XRCC5, CDCA7L, MBP, HOXB13, OSBPL1A, BTBD7P1, CYRIB, NOXO1, HPCAL4, CDC20P1, PAICS, LRRC75A, CIMAP3, SLC39A6, PYDC1, MT-ND4L,
TSPAN6, SDHD, KHDC1, TXK, PRKACB, SPATA6, OR51Q1, RPS3AP53, PPA1, CEP112, GNAI1, SNX31, BTF3P7, ERRFI1, BMP7, ATP5F1AP7, SLC18A2, ZNF37A, WBP4, ACSL5, ETNK1, HLA-B, DYNLT1, CD163L1, GMNC,
CCNYL2, RPL21P39, TTLL6, DNTTIP2, NTAQ1, SLC39A11, NOL11, KRT18P29, C5AR1, SKA1, NMD3, NARS1, PAQR5, VIRMA, SMN2, RPL32P29, PGBD2, ZNF286A, OR51A10P, FARSB, EXOSC8, SNX10, SLC38A5, EIF2A, LRRC58,
CAPN6, SARNP, RFLNB, HNRNPC, NEDD1, COMMD10, RGS9, CLDND1, RBPJP6, SYTL3, ZBTB20, LRTM1, MRPL51, HSPD1, RAC1P7, UHRF1, CLIC2, ANKRD19P, COX20, NRAP, LRATD2, PSTPIP2, SRSF10, S100A16, MND1,
GTF2H3, ZC3H11D, MIX23, FANCL, CIBAR2, SMAD1, SULT4A1, RBM17P3, UBE2C, PPAT, EXOSC3P1, TNNT1, ZNF286B, HIBCH, ACTG1P2, OR7E161P, SH3KBP1, TTC39C, DDHD1, DNAH6, ATG10, MRPS18C, UGT8, NAT16, SYT17,
TRIM2, CHST4, UTP15, KRT8P4, IGFBP6, PRSS30P, TMT1B, CDC27, MOB4, LGALS3, PLAU, PARPBP, GOT1, CFAP97, TPM2, HIF3A, FAM171A1, YWHAZ, SKAP1, SLC12A2, KCNA7, ITGA3, RYK, RBM46, INSL3,
MLF1, MRPL48, TDRD6, CCDC62, HMGA1P5, OAT, ANKDD1A, RPS3AP6, EEF1E1, UBE2W, EXPH5, APBB2, HSP90AB1, RRH, OAS3, SLC16A9, FBXL16, TANC2, KCNC4, EGR1, IGFBP2, PARP8, GRIN2B, ZIC2, CFAP92,
VWDE, ANXA2P2, PIGBOS1, FANK1, ARHGAP19-SLIT1, NLRP2, HMGA2, TSR1, MICC, EIF3H, ID2, STEAP1, SMIM3, UOX, SACK1F, SPATA4, SOX9, NOC3L, ZCCHC12, ALDH7A1, NME1, SLC52A3, PRDM5, AEBP2, DRAM1,
ARHGEF10, ANKRD20A1, OLA1P3, OR5K2, GABRQ, PLAC8L1, ARHGAP29, SNAPC1, SGCB, PLAUR, SLC35F2, NFAT5, TIMM17A, H3-3B, SPMIP11, LIAS, PMS1, C17orf58, GAPDHP20, CCDC146, ZNF385B, TNNI3, ZNF101P2, RHOF, FOS,
B4GALT5, IGF2BP2, EREG, MTND5P33, DDX52, BLID, RPA3, MT2A, MELK, PAX8, HAT1, CNIH1, ACP7, PAIP2, AIMP1P2, UNC13A, RSPO1, MXI1, NPHS1, PEX2, SSH1, NKX1-2, KPNA2, GTF2A2, MYOM2,
OGA, PLEKHG6, CRIP1, JPT1, CCT6A, UBASH3B, HBS1L, POLR1C, BZW1, KLHL9, GRPEL1, NAA15, HNRNPA1P6, THRAP3, SNRPB2, CST6, FABP5P1, AP1S3, ESRP1, PSD2, NQO1, RAP2B, COX7A2, NHS, PRSS33,
GLB1L2, CLOCK, ZBTB45P1, SOX8, RPS6KB1, RRAGD, MAD2L1, PLEKHD1, MICOS10P3, MAP7, ANP32E, OR51I2, GPX8, KRT20, KCNN4, N4BP2L2, DZIP3, SLC25A32, CKS1B, S100A11P1, BANK1, IMPA1, NIP7, DDX18, EXOSC9,
ADAMTS17, PRIM2, NPEPPS, RSL24D1, BIRC5, LRRCC1, PAFAH1B2, IFT88, HMGB1P10, OR7E136P, MYO5C, POLR2K, HSP90AB3P, ART5, MAK16, ESF1, CLDN4, TRA2A, SACS, STN1, KLHL32, OR2AO1P, BEX3, GINS2, ZBBX,
NEMF, TMEM171, MSX2, CWF19L1, GOLM1, MRPS9, MDM4, SCD5, HNRNPDP1, KRT32, ODAD2P1, CYP46A1, ANXA3, ATP5F1AP8, HMGB1P41, PPID, PLS1, TSPAN5, PLRG1, PNPLA5, NBDY, SELENOW, CD9, PRSS51, BSPRY,
KRT19, MED13, IER3, RPL12P8, AMN1, TRUB1, PHF5AP1, MCMBP, RRM2B, LDAF1, HYLS1, KRT39, SLC5A5, RAB19, ADGRG5, PPIL3, SHISAL2A, FKBP4P2, RIMKLA, AXDND1, CYB561, SMARCA1, SLC30A3, AKAP12, ANAPC15,
INPP5F, MTAP, TUBBP1, HS3ST1, VAV1, ACTBP7, EBF2, AHCYP7, CTNNAL1, RTTN, MTRNR2L5, DUOXA1, SLC17A5, ZNF121, ZNF280C, PRDX3, CHST6, ANXA2, RGPD5, BLOC1S2, DNAJC16, ANKEF1, IFI27L2, BRAFP1, MMRN2,
ADAM21, ARHGEF26, HOXB8, DDX60L, CBLC, FMO1, EOMES, ELOVL3, DNAJC22, BCO2, S100A6, WDR72, IQANK1, PPY2P, SLC9C1, KCNJ12, TAF9, PSMC1, RPL23P4, CAPZA2, ZCCHC7, LCLAT1, PCNAP1, ZFAND1, MTF2,
DCUN1D3, EHBP1, ABRA, CCT8, WDR75, LPAR1, FGF19, ZNF518B, RAB3IP, TWF1, LRAT, NUP62CL, RHBDD1, ZNF204P, SNRPF, CACHD1, ZNG1E, PITPNC1, SEPTIN7P7, PCGF1, TMEM270, MID1, TSPAN1, EGFR, TMEM167A,
CRB3, RPSAP52, ARF6, ZDHHC20, RET, GTF2B, PRAME, HMGB2, ZNG1C, SLC1A1, PFN2, RAB38, ZNF620, EIF4A3, ESCO2, DOCK5, ZFHX4, COL12A1, TOGARAM2, MRPL27

Gene set: HCT116
